positive regulation of proteasomal protein catabolic process
Xenopus tropicalis, Gene Ontology annotations

Any process that activates or increases the frequency, rate or extent of proteasomal protein catabolic process.

Identifier: GO:1901800
Synonyms: activation of proteasome-mediated protein catabolic process; activation of proteasome-mediated protein catabolism; positive regulation of proteasome-mediated protein catabolic process; positive regulation of proteasome-mediated protein catabolism; up regulation of proteasomal protein catabolic process; up regulation of proteasome-mediated protein catabolic process
Parent terms: is a positive regulation of protein catabolic process; is a regulation of proteasomal protein catabolic process
Regulates: positively regulates proteasomal protein catabolic process
Child terms with annotated genes: positive regulation of proteasomal ubiquitin-dependent protein catabolic process (17); positive regulation of ERAD pathway (4)
Aspect: biological process
Evidence codes: IEA electronic annotation; ISS sequence or structural similarity

Genes annotated directly (2):
- fbxw7 (F-box and WD repeat domain containing 7): acts upstream of or within, IEA
- fmr1 (fragile X messenger ribonucleoprotein 1): acts upstream of or within, ISS

Further genes annotated to more specific terms (21):
- atxn3 (ataxin 3)
- axin2 (axin 2)
- cdc20 (cell division cycle 20)
- cdc20b (cell division cycle 20B)
- clu (clusterin)
- csnk1e (casein kinase 1 epsilon)
- det1 (DET1, COP1 ubiquitin ligase partner)
- fbxo22 (F-box protein 22)
- fzr1 (fizzy/cell division cycle 20 related 1)
- gsk3a (glycogen synthase kinase 3 alpha)
- gsk3b (glycogen synthase kinase 3 beta)
- klhl40 (kelch like family member 40)
- LOC116406464
- pabir2 (PABIR family member 2)
- rnf180 (ring finger protein 180)
- rnft1 (ring finger protein, transmembrane 1)
- rnft2 (ring finger protein, transmembrane 2)
- socs4 (suppressor of cytokine signaling 4)
- tmem259 (transmembrane protein 259)
- trib1 (tribbles pseudokinase 1)
- trib2 (tribbles pseudokinase 2)
